Organism: Homo sapiens
Source: Enrichr library Orphanet Augmented 2021
Set type: genes associated with a disease
Resource: http://www.orphadata.org/

Genes (103):
ABCE1, ACTL6A, ALKBH8, BMS1, BORA, BRIX1, C5orf34, CCT8, CDC23, CEBPZ, CENPQ, CIP2A, CKAP2, COIL, CPSF3, CSE1L, DBF4, DCAF13, DDX18, DDX20, DDX21, DDX31, DHX15, DHX9, EIF2S1,
EIF3E, EIF3M, EPRS1, ERCC6L, EXOSC9, FASTKD3, FIGNL1, G3BP1, GART, GEMIN5, GLMN, GTF3C3, GTPBP4, HAUS6, HEATR1, IARS1, INTS13, LTV1, MAK16, MTREX, NAA15, NCBP1, NDC1, NIFK, NIP7,
NOC3L, NOL10, NOL11, NOP58, NPM1, NUDCD1, NUFIP1, NUP107, NUP205, NUP54, OTUD6B, POLR1B, POLR2B, POP1, PPAT, PRPF4, PUS7, RAN, RARS1, RFC3, RIOK2, RMP64, RMRP, RSL1D1, SAAL1,
SASS6, SPDL1, SRP72, SUPT16H, TAF1A, TAF2, TFAM, TGS1, TIPIN, TMA16, TOPBP1, TRMT10C, TRMT6, TSR1, TTC27, UMPS, URB2, UTP14A, UTP15, WDCP, WDHD1, WDR3, WDR36, WDR43, WDR75,
XRCC5, YARS2, ZWILCH

Gene list: Anauxetic dysplasia ORPHA:93347
